Organism: Homo sapiens
Source: Harmonizome dataset ChEA Transcription Factor Targets
Set type: transcription factor
Association: target gene-transcription factor associations from low-throughput or high-throughput transcription factor functional studies
Measurement: association by data aggregation

Genes (468):
EXO1 SART3 PAAF1 INCENP METTL2A NCBP2 HBS1L KBTBD4 EXOC5 ZNF426 ITPA NDUFA7 OS9 RXRB CCT6B SUMO1P3 FANCD2 SLC25A11 ATP6V1C1 ALG2 UBQLN1 PLAA CENPF NEURL2 SUPT7L
ORMDL2 XPNPEP3 SMC2 ERCC8 SF3A3 MRPL46 POLR2K INTS7 ARID4A SEC11A SERPINI1 CHEK1 MMUT COPS7B FOXRED1 MND1 RNF26 SELENOF ASH1L CCNT1 DNAJC9 HNRNPH2 LIG4 BYSL TM9SF4
GATB PCNA CTNND1 SF3B3 CEBPZ SPAG11B TAF11 HADHB MFN2 MRPL9 COPZ1 IGHMBP2 DTL SRSF11 MTMR4 QRSL1 TMEM258 MRPL49 BTD BAG4 ING4 MRPL20 GABPAP1 NIT1 SLC12A9
FAU OGFOD1 DCAF8 TMEM79 PSMB7 MED20 RPS27A RBBP5 METTL1 SFSWAP DNPEP CDC20 RPAP1 MTF1 MAP3K7 DPH1 UROS KARS1 TOMM70 POLR3F PSMA5 RBM15 MED23 CDC23 ZNF408
STAM KCTD10 NUSAP1 SLC5A6 TMEM91 HMGB2 UROD RAD54B CETN1 MRPS11 ATAD5 ALKBH1 MRPL51 ZDHHC6 TMEM87A MCM8 MAGOH LARS2 WDR77 AAMP ZNF10 LSG1 CHEK2 SMG8 BUB1B
VLDLR SRPRB GTF2E1 ZNF133 COMMD2 ABT1 EIF3I NUDT21 WBP4 PAK1IP1 DCTN5 MRPL32 DDX49 SENP1 RAD51AP1 SNRPD3 UQCRC2 POLDIP2 MRPL43 COG5 TSN NUDT2 INA ZNF180 ZNF302
GTF2H3 NCAPD2 LINS1 TOMM22 SRPRA RO60 RFC4 ATF4 MRPS34 NCBP1 PPHLN1 DCTN4 MRPS18A TUBGCP6 ZNF84 ANKRD13C-DT MAPKAPK5 GOSR2 EIF3K PRPF31 EMC7 CSTF2T PEPD COMMD9 CTDSPL2
SNRPD2 FCGRT SLC30A9 NFYA PHF5A PRPF38B L3MBTL2 CTSA DPY30 EXOSC5 PEX12 SEC61B MYNN UTP3 MOCS3 CDKAL1 SLC7A6OS TBC1D19 GFM2 AIMP1 SPHK2 COPA SQOR SAP30BP TBP
SLC35A5 CDC25C GINS1 MRPL37 CAPZA1 MRM3 SLC35B1 CFAP298 VPS52 MRPL27 NPPA DNAJA3 GPATCH3 TERF2IP DBT NECAP1 PSME3 RCC1 MTX1 CLPTM1 ASB7 ARFRP1 INVS TRAPPC4 CYB5B
CEP76 ACOX3 RFC3 NUDT5 BRD8 SARS2 ORC1 OXNAD1 EMG1 POLR1A PRPF4 GOSR1 BUD23 NDUFA3 NAA10 TADA3 NSDHL BSDC1 ZNF142 ASIC3 DPM1 KAT5 GALNS GLT8D1 VNN3P
CWC27 ZNRD2 SLIRP NAT10 PEX13 MLH1 MCOLN1 MRPS23 FCF1 TEFM ST13P6 ATF6 FYRD1 POLR1C MEF2B U2AF2 ATP6V0B ATP5MK SENP2 VPS4B NUF2 CLTRN SDHC FBXO28 TRIP11
HDAC6 ELP5 CRYZ MRPS15 ATG3 STK16 TRMT13 TAF6 SNX11 RECQL5 TFB2M PPP2R5A MRPS7 KIF15 ZNF350 MRPS30 APIP DRD2 DDX46 ZRANB2 SLC39A7 PTPMT1 STEEP1 ACBD3 TARDBP
ATG4C HSD17B10 WASHC5 KHDC4 KIF14 PHB1 RSL24D1 TXNL4B TIMM9 KLC4 ATP6V1H DNAJC30 QPCTL CKS1B CMSS1 CNOT2 COPS8 BLOC1S1 CDC45 DDX41 POLR3K LETMD1 POLR1H ASH2L MPV17
RRP15 KRR1 EIF2B1 BRF2 MRT4 PQBP1 CHMP4A ARHGAP11A TPR ITGB3BP CDK7 ILF2 ECD BCS1L STAM2 SDF2 MAIP1 HOXB9 GPALPP1 PPT1 IFRD1 H2AC11 ALG11 NDUFB3 NELFE
ALG8 NME1 CSTF2 MRPL16 GPANK1 ZNF576 KDM5A SPRTN SAP18 MRPS14 ANKRD13C ELP4 NT5DC3 HIRIP3 WDR46 PFDN1 ZKSCAN8 PEX3 PPCS FUNDC2 HSPA5 DNAJC14 GLA OSGEP NPEPL1
TMEM41A PARPBP KIAA0408 BUD31 UMPS ACO2 TMEM126B OSBPL9 HAX1 PSMA2 YIPF4 RNF113A KIF2C ATP6V1D MRPL44 SNAPC5 SUPV3L1 ZBTB45 LEMD3 NUFIP1 LZTR1 PCNP FASTKD2 MRPS18C CCDC59
TMED10 APTX CWF19L1 BRD1 GOLGA4 MRPS35 DHDDS MRPL57 WDR48 WHR1 GMPPB GPN1 POLR2J MRPL4 DDX23 TSLIG2 MDH1 CDCA8 RPS18 TRUB2 WDR83OS BET1 ERCC5 ZNF224 DHX38
NXT2 TCF12 TRAIP FAM216A HTRA2 TROAP TMEM126A NEDD8 IKBKG ARL8B BRIX1 PRMT7 ANKRD49 MRPS27 YIPF3 ZBTB5 SYF2 CNBP CELF6 ZKSCAN5 KRTAP5-7 PCLAF TIMM23 RLF SLC39A9
EIF2S3 MED27 MIS18A RPS21 CREG1 MNAT1 EAF1 CIAO1 TM9SF2 TGIF1 RPUSD4 SRA1 PNO1 LIPT1 GFM1 CWC25 STX18 ASF1B

Set: KDM6A
lysine (K)-specific demethylase 6A. This gene is located on the X chromosome and is the corresponding locus to a Y-linked gene which encodes a tetratricopeptide repeat (TPR) protein. The encoded protein of this gene contains a JmjC-domain and catalyzes the demethylation of tri/dimethylated histone H3. Multiple alternatively spliced transcript variants have been found for this gene. [provided by RefSeq, Apr 2014] (NCBI Entrez Gene Database, 7403)
Link: http://www.ncbi.nlm.nih.gov/gene/7403
